Drugs and their targets in the Therapeutic Target Database (DSigDB)
Organism: Homo sapiens

Hemicholinium: inhibitor of PNP
9-(5,5-DIFLUORO-5-PHOSPHONOPENTYL)GUANINE: inhibitor of PNP
9-deazainosine: inhibitor of PNP
ULODESINE: inhibitor of PNP; drug s of PNP
Aza-C-nucleosides: inhibitor of PNP
5'-phenylthio-ImmH: inhibitor of PNP
GUANOSINE-2',3'-O-ETHYLIDENEPHOSPHONATE: inhibitor of PNP
DNC009611: inhibitor of PNP
Acyclovir Diphosphate: inhibitor of PNP
DNC011286: inhibitor of PNP
PELDESINE: inhibitor of PNP; drug s of PNP
MT-Immucillin-H: inhibitor of PNP
didanosine: inhibitor of PNP
hypoxanthine: inhibitor of PNP
CHEBI:43467: inhibitor of PNP
(2S,3S,4R)-2-(HYDROXYMETHYL)-3,4-PYRROLIDINEDIOL: inhibitor of PNP
8-Aminoguanine: inhibitor of PNP
guanine: inhibitor of PNP, GCH1
Aleglitazar: agonist of PPARA; drug s of PPARA
fenofibrate: agonist of PPARA; drug s of PPARA
GW 9578: agonist of PPARA; inhibitor of PPARA
BMS-687453: inhibitor of PPARA
Ciprofibrate: agonist of PPARA; drug s of PPARA
bezafibrate: agonist of PPARA; drug s of PPARA
Big CHAP, Deoxy: inhibitor of PPARA
clofibric acid: agonist of PPARA
Pirinixic acid: inhibitor of PPARA
cis-vaccenic acid: inhibitor of PPARD
GSK3787: inhibitor of PPARD
GSK0660: inhibitor of PPARD
SureCN4950228: agonist of PPARD; drug s of PPARD
HEPTYL-BETA-D-GLUCOPYRANOSIDE: inhibitor of PPARD, FKBP1A
317318-70-0: inhibitor of PPARD, PPARA
AGN-PC-0BEORK: multitarget of PPARD, PPARG, PPARA; agonist of PPARD, PPARG, PPARA; drug s of PPARD, PPARG, PPARA
Netoglitazone: multitarget of PPARD, PPARG, PPARA; agonist of PPARD, PPARG, PPARA; drug s of PPARD, PPARG, PPARA
CHEMBL279053: inhibitor of PPARD, PPARG, PPARA
CHEMBL278994: inhibitor of PPARD, PPARG, PPARA
PLOGLITAZONE: inhibitor of PPARG
CHLOROCYCLINONE C: inhibitor of PPARG
AMG 131: drug s of PPARG
